Organism: Schizosaccharomyces pombe
Source: PomBase single-locus phenotype annotations

Genes whose perturbation gives this phenotype (1):
- etp1 (monooxygenase-ferredoxin fusion protein): etp1delta (deletion, Enzyme assay data) PMID:11248251

Phenotype: decreased level of heme O in cell
A cell phenotype in which the amount of  heme O measured in a cell is lower than normal.
Identifier: FYPO:0008145
Synonyms: decreased heme O level
Parent terms: is a decreased level of substance in cell
